GO term: photosystem II stabilization
Species: Arabidopsis thaliana
Database: Gene Ontology annotations
Description: The stabilization of the photosystem II protein complex, resulting from the phosphorylation of its structural protein subunits, in a cell actively involved in photosynthesis.
Identifier: GO:0042549
Parent terms: is a regulation of photosynthesis, light reaction
Aspect: biological process
Evidence codes: IBA biological aspect of ancestor; IEA electronic annotation; IMP mutant phenotype; TAS traceable author statement

Genes annotated directly (8):
- AT1G71500 (Rieske (2Fe-2S) domain-containing protein): acts upstream of or within, IMP PMID:25511433
- AT4G37230 (Photosystem II manganese-stabilising protein (PsbO) family): involved in, IEA
- CYP38 (cyclophilin 38): acts upstream of or within, IMP PMID:17909185 | involved in, IBA
- PSBO1 (PS II oxygen-evolving complex 1): acts upstream of or within, IMP PMID:15722336 | involved in, IEA
- PSBO2 (photosystem II subunit O-2): acts upstream of or within, IMP PMID:15722336 | involved in, IEA
- PSBW (photosystem II reaction center W): acts upstream of or within, IMP PMID:21265891 | involved in, IBA
- psbZ (photosystem II protein Z): involved in, IEA
- STN8 (Protein kinase superfamily protein): acts upstream of or within, TAS PMID:16040609 | involved in, IMP PMID:16237446; IBA
